Organism: Homo sapiens
Source: miEAA, GO Annotations indirect mature

microRNAs (1):
hsa-miR-335-5p

microRNA set: blood vessel endothelial cell delamination (GO:0097497)
